Organism: Homo sapiens
Source: ChEA3 tissue library, retina
Content: genes co-expressed with the factor in samples of this tissue

Co-expressed genes (300):
LHFPL5, SFT2D2, RAD51D, GPR82, ZNF101, NXNL2, CRYBB2P1, ZNF66, SRD5A1, SLC35E3, TMEM236, TPM3P9, ZNF562, LINC00680, XRCC2, RP11-307A17.2, CTCFL, SPN, DELEC1, GK5, LRRC74B, FIRRM, ZNF26, LCLAT1, CHST12,
CYB5R5, RP11-9J18.1, ASB4, HYKK, CYB5R4, KCNV1, EFCAB5, HELB, AC008072.1, TMEM213, AP002962.1, MORC4, GOLGA2P11, FBXO24, CCDC125, F2RL3, PCDHA4, PGBD2, TCEANC2, ERVW-1, AC073065.3, TCAF2, C5AR2, NEDD4, SLC35D4,
ANKRD20A19P, SPINK9, TMC2, KIR3DX1, PPP5D1P, EPPIN, ANKLE1, FRK, KLF8, SPATA6L, ALG11, SHISAL2A, KIAA2012, B4GALNT2, TPH2, MYORG, ACSM2A, TTC34, INO80C, IQCF3, IGFL2, SH2D3A, CCDC30, TBC1D8B, POTEC,
USHBP1, CPN2, HNRNPA1P54, NBPF9, PCDHB1, FBXO15, RP5-1000K24.2, ZNF347, IDO2, ZNF506, ZNF383, SIGLEC8, LINC02898, KLRD1, HLA-L, TAC4, ZNF556, ARHGAP15, ASTN2, PRDM7, CA5A, CCDC122, TFPI, OR7E94P, SULT1B1,
XAF1, RP11-551L14.4, ACSM2B, SPC25, CMSS1, TNFRSF9, FAM241A, ABO, MOGAT3, DIPK2B, IKZF3, CFAP251, C4orf36, ZNF829, RP11-286N22.8, MCOLN2, DNAJC10, AC004980.9, SUCLG2P4, DYNAP, TAF8, RP11-749H20.3, PPIAL4G, C2orf92, ZNF788P,
IL12RB1, MTRFR, RP11-536C10.3, CFAP69, MS4A10, SPP2, GYG2P1, RBM28, APOL4, HTR3B, KCNMB1, ANXA13, NOS1, ZNF19, WTIP, ASB3, METTL8, ACBD7, ZNF675, CCDC169, CHP2, LIN28A, SCIMP, TMEM212, FCRL5,
HLA-DQA1, ZKSCAN3, AC079753.4, APELA, KIAA1328, RP11-402K9.1, WHAMMP3, TRPM8, ZNF200, TMEM182, DNAH3, SKINT1L, CCDC144A, HTN1, CLEC4E, ADGRF1, MX2, TMEM45A, MYLK3, CTC-281F24.3, MTND6P14, FAM153CP, CEACAM22P, IGSF6, AKR1B15,
GRAMD4P3, LDHAL6CP, CYP46A1, MIPOL1, FOXL2NB, ZNF774, OLA1P3, NECTIN4-AS1, AC008132.13, KYNU, RDH16, SPTLC3, WHAMMP2, CDH26, ATP10B, TLR10, EFCAB3, OR2A9P, PLA2G7, LILRB4, FAM221A, ATP9B, PATE4, OR4A14P, ADAM32,
ZBTB8B, A1BG, TSLIG3C, NPAP1, NANOG, KPNA5, ITK, ACSF3, CFAP54, KCTD19, ZNF430, ZSCAN30, REL, TPRXL, MTO1, UGT1A1, C2orf81, MS4A2, ZNF670-ZNF695, HTN3, CORIN, VWA3B, ZNF442, AL596220.1, RPL3L,
SLFN12L, RHOH, PNLIPRP1, WDPCP, CFLAR, KLHL6, BLOC1S6, AL138479.3, SHC4, TECRL, TCF23, CD226, FFAR4, ZNF571, CYP2B6, OPRM1, AL356289.1, ARHGAP28, CATSPERB, RP11-15J10.8, MCM9, KATNAL2, FAM228B, CLLU1, ORC4,
FBXL18, FGF13, HERC2P4, SLC11A1, LPAL2, RP11-159F24.2, RP11-10O17.1, BTNL9, PRND, RP11-386I23.1, MTCO3P17, CYSLTR1, CYP4F8, DHRS2, HHLA1, KLK2, TOGARAM2, FCGR2B, CHST6, AL023806.1, CNR2, DPPA4, FSIP2, SLC25A45, KRT26,
RP11-153M7.3, SLC19A3, ZC3H11D, DLEU1, CYP4A11, GABRP, AC156455.2, GNRHR2, ODF2L, PLEKHM1P1, FCAR, NFX1, MROH7, LCN15, HOXB13, SLC14A2, MPV17L, ADAMTS4, SCML4, MORN3, RPS6KA5, ZNF519, SHISA9, ZNF480, RP11-526A4.1

Transcription factor: ZNF850 (zinc finger protein 850)
